Transcription factor: GTF2IRD1 (GTF2I repeat domain containing 1)
Species: Homo sapiens
Database: ChEA3 tissue library, other lower GI
Content: genes co-expressed with the factor in samples of this tissue

Co-expressed genes (300):
RRBP1, RERE, SEPTIN9, TLE5, FOXP4, TNRC18, RABL6, CTSA, AP3D1, MYO1C, SLC29A4, GNAI2, ANKRD11, GRN, EIF3C, CTB-50L17.10, TBC1D10B, MICALL1, BTBD2, PTBP1, BAG6, SYMPK, MIDN, CIC, TAPBP,
DACT3, ZC3H18, DGCR2, PAK4, HNRNPUL1, SH3GL1, FN3K, GRINA, SLC38A10, CALM3, REXO1, CHPF, SCAF1, CUEDC1, AXIN1, PRKCSH, KHSRP, STARD10, NECTIN2, REC8, CCDC92, PPP2R1A, TLE2, ZNF768, SMARCA4,
RNF10, PIK3R2, BRD4, PACS2, SPPL3, PGPEP1, ZBTB7A, STRN4, PITPNM1, QPRT, RANBP3, BCAM, LRRC3, PYY, LRP10, RIN3, HDAC5, LAMA5, ARID3A, ZNF395, BAZ2A, FCSK, CDC42BPB, LLGL1, SPATS2L,
ZBTB47, EPN1, PPP6R1, WIZ, KMT2B, UPF1, ADGRG1, VSTM2L, CTDSP1, ATP6AP1, SLC5A5, SHISA5, BRI3, DMWD, FURIN, SETD1A, CASKIN2, IDH2, USF2, SPPL2B, HPN, MLXIP, UBTF, RAB11FIP3, DPP9,
PLCXD1, PVR, TRIM28, FBRS, EXTL3, ACTN1, EHD1, PPP1R37, KREMEN1, ATG13, LTBR, ARHGEF4, GNB2, PCSK1N, DNMT3A, ERBB2, INTS1, AGRN, SMARCC2, SCRIB, SDF4, SH2B1, HNRNPA1P18, FZD8, ST3GAL2,
PRR12, PHRF1, CDKN1C, CEBPA, TEAD3, SSBP3, BSG, AP000593.5, FOXO6, EMC10, ADGRL1, CTB-60B18.23, CARM1, ATN1, SDC3, TUBB8P6, SLC38A7, ZNF865, EVPL, ATP6V0C, POMGNT1, CFL1P4, MED16, CDC34, MGRN1,
PLXNB2, VWA1, ATP13A1, MBOAT7, GTPBP1, CTDP1, CDIPT, PRRC2A, SLC5A6, PKN1, SESN2, SLC35E1, AC005014.5, HS6ST1P1, HSF1, NEU1, PHGDH, CENPB, TM9SF4, CHGA, PRXL2B, RP11-355K23B.1, ZFAND3, CHCHD3P1, DDR1,
SLC7A10, RP5-1187M17.10, EMILIN1, CST3, MED22, TFEB, MEGF8, CFL1, ADGRB2, EEF1A1P15, TTYH3, MBD6, C1QL1, CAPZB, LRP5, FOXF2, CLUH, CABIN1, SF3B2, CSNK1D, NCS1, GPR119, SEC16A, NECTIN1, GPR142,
PLD3, FAM234A, SLC2A4RG, ARHGEF10L, TLE3, CBX4, PHETA1, MSNP1, ADM2, ZNF687, TMEM63B, CD63, ZBTB42, CEACAM19, TRAF7, SSTR5, ANKRD63, JPH2, PARP1P1, GNAI2P1, SHB, NFIC, MGLL, ACTA2, PWWP2B,
PITX1, GSK3A, CLSTN1, SOX12, RPL14, SNRPGP8, EHMT2, PIGZ, PLPPR3, LDLRAP1, PLXNA1, ZFPM1, BTBD17, ATG2A, SGSH, LIMS2, AP2A2, TUBGCP2, HCFC1, SLC12A9, RAP1GAP, CYTH2, IGF2BP2, FGFR3, UBE2I,
ARVCF, HNRNPA3P16, THRA, EFNB1, CTD-2501O3.2, SCAMP2, CBX6, RAVER1, BAP1, GOLGA2, HMG20B, CLPTM1, RALY, NOP53, MAP2K2, KDM4B, VAMP2, TBXA2R, REEP2, NTN1, CLDN19, CCDC69, SORCS2, NCOR2, CHST13,
LTBP3, AC021021.1, DAB2IP, ANKS3, C1QL2, GET4, MDFI, PCSK7, MOB3A, MYL9, NYAP1, FEV, NUP62, ARF1, GIT1, KCNK6, EXD3, RP11-438O11.1, CYB5R3, PLEKHM2, GATD1, SAMD1, MED24, COL27A1, LSR
